Organism: Homo sapiens
Source: Rat Genome Database disease ontology annotations
Evidence codes: IAGP association of genotype and phenotype

Genes annotated directly (1):
- DSPP (dentin sialophosphoprotein): IAGP from OMIM

Disease: dentin dysplasia type II
A dentin dysplasia characterized by primary teeth with discoloration and obliteration of the pulp chamber, and secondary teeth with normal coloration, pulps shaped like thistles or tubes, and ovoid pulp stones that has material basis in heterozygous mutation in the DSPP gene on chromosome 4q22.
Identifier: DOID:0070707
Synonyms: coronal dentin dysplasia; DD-II; dentin dysplasia, Shields type 2; dentin dysplasia, Shields type II; dentin dysplasia, type 2; DENTIN DYSPLASIA, TYPE II
Parent terms: is a autosomal dominant disease; is a dental pulp calcification; is a dentin dysplasia
